protein nitrosylation
Mus musculus, Gene Ontology annotations

The covalent addition of a nitric oxide group to an amino acid within a protein.

Identifier: GO:0017014
Synonyms: protein amino acid nitrosylation
Parent terms: is a protein modification process
Child terms with annotated genes: peptidyl-cysteine S-nitrosylation (7)
Aspect: biological process
Evidence codes: ISO sequence orthology

Genes annotated directly (1):
- Ddah1 (dimethylarginine dimethylaminohydrolase 1): acts upstream of or within, ISO PMID:12441345

Further genes annotated to more specific terms (7):
Nos2, Adh5, Gm5849, S100a9, Nos1, S100a8, Gapdh
